Organism: Homo sapiens
Source: Enrichr library DisGeNET
Set type: genes associated with a disease
Resource: https://www.disgenet.org

Genes (12):
- AKR1C1 (aldo-keto reductase family 1 member C1)
- AKR1C2 (aldo-keto reductase family 1 member C2)
- AKR1C3 (aldo-keto reductase family 1 member C3)
- AMH (anti-Mullerian hormone)
- AMHR2 (anti-Mullerian hormone receptor type 2)
- CYP17A1 (cytochrome P450 family 17 subfamily A member 1)
- HSD17B3 (hydroxysteroid 17-beta dehydrogenase 3)
- LHCGR (luteinizing hormone/choriogonadotropin receptor)
- RSPO1 (R-spondin 1)
- SRD5A2 (steroid 5 alpha-reductase 2)
- STON1-GTF2A1L (STON1-GTF2A1L readthrough)
- WT1 (WT1 transcription factor)

Gene list: Pseudohermaphroditism
